# atrophic gastritis

Organism: Xenopus laevis
Source: Alliance of Genome Resources disease annotations
Evidence codes: IEA electronic annotation

GASTRITIS with atrophy of the GASTRIC MUCOSA, the GASTRIC PARIETAL CELLS, and the mucosal glands leading to ACHLORHYDRIA. Atrophic gastritis usually progresses from chronic gastritis.

Associated genes (2):
- atp4b.L (ATPase H+/K+ transporting subunit beta L homeolog): implicated via orthology, IEA based on ATP4B (Hsa)
- atp4b.S (ATPase H+/K+ transporting subunit beta S homeolog): implicated via orthology, IEA based on ATP4B (Hsa)

Identifier: DOID:8929
Synonyms: gastric atrophy
Parent terms: is a gastritis
